Set: PMC3091517__F2
Species: Homo sapiens
Database: Harmonizome dataset PFOCR Pathway Figure Associations 2023
Description: Ras/PI3K/PTEN/Akt/mTOR Pathway and Potential Sites of Therapeutic Intervention (Pathway Figure Optical Character Recognition, )
Study: PMC3091517
Link: https://pfocr.wikipathways.org/figures/PMC3091517__F2.html
Set type: pathway

Genes (10):
MLST8, MTOR, GRB2, PTEN, DEPTOR, RHEB, PDK1, RPS6, MDM2, SHE
